Organism: Canis lupus familiaris
Source: Gene Ontology annotations
Aspect: biological process
Evidence codes: IEA electronic annotation

Genes annotated directly (1):
- SIX3 (SIX homeobox 3): involved in, IEA

GO term: optic vesicle morphogenesis
The developmental process pertaining to the formation and shaping of the optic vesicle. This process begins with the specific processes that contribute to the appearance of the vesicle and ends when the vesicle has evaginated. The optic vesicle is the evagination of neurectoderm that precedes formation of the optic cup.
Identifier: GO:0003404
Parent terms: is a embryonic morphogenesis; is a tissue morphogenesis; part of embryonic camera-type eye morphogenesis
